Organism: Arabidopsis thaliana
Source: Gene Ontology annotations
Aspect: molecular function
Evidence codes: IBA biological aspect of ancestor; IDA direct assay; IEA electronic annotation; ISS sequence or structural similarity

Genes annotated directly (1):
- NMNAT (nicotinate/nicotinamide mononucleotide adenyltransferase): enables, IDA PMID:17270012; IEA; ISS; IBA

GO term: nicotinate-nucleotide adenylyltransferase activity
Catalysis of the reaction: nicotinate beta-D-ribonucleotide + ATP + H+ = deamido-NAD+ + diphosphate.
Identifier: GO:0004515
Synonyms: ATP:nicotinate-nucleotide adenylyltransferase activity
Parent terms: is a adenylyltransferase activity
